microRNA set: activation of plasma proteins involved in acute inflammatory response (GO:0002541)
Species: Homo sapiens
Database: miEAA, GO Annotations indirect mature

microRNAs (35):
- hsa-miR-519d-3p
- hsa-miR-130b-3p
- hsa-miR-4453
- hsa-miR-519c-3p
- hsa-miR-26b-5p
- hsa-miR-5695
- hsa-miR-335-5p
- hsa-miR-6835-3p
- hsa-miR-508-3p
- hsa-miR-4538
- hsa-miR-935
- hsa-miR-18b-5p
- hsa-miR-124-3p
- hsa-miR-20b-5p
- hsa-miR-4422
- hsa-miR-526b-3p
- hsa-miR-106b-5p
- hsa-miR-548ah-5p
- hsa-miR-3609
- hsa-miR-6876-5p
- hsa-miR-4735-3p
- hsa-miR-17-5p
- hsa-miR-18a-3p
- hsa-miR-4796-3p
- hsa-miR-4476
- hsa-miR-375-3p
- hsa-miR-224-5p
- hsa-miR-106a-5p
- hsa-miR-93-5p
- hsa-miR-4290
- hsa-miR-18a-5p
- hsa-miR-223-3p
- hsa-miR-519b-3p
- hsa-miR-20a-5p
- hsa-miR-519a-3p
